Disease: Childhood Burkitt Leukemia
Species: Homo sapiens
Database: DisGeNET, all sources
UMLS: C0279582
Class: Neoplastic Process

Score below 0.1, mostly text-mined (10):
- MYC (MYC proto-oncogene, bHLH transcription factor)
- ABL1 (ABL proto-oncogene 1, non-receptor tyrosine kinase)
- CASP1 (caspase 1)
- MS4A1 (membrane spanning 4-domains A1)
- CD34 (CD34 molecule)
- IGH (immunoglobulin heavy locus)
- KMT2A (lysine methyltransferase 2A)
- MTTP (microsomal triglyceride transfer protein)
- CES2 (carboxylesterase 2)
- KRT20 (keratin 20)
